Organism: Homo sapiens
Source: miEAA, NPInter mature

microRNAs (1):
- hsa-miR-106a-3p

microRNA set: RP11-23J9.5
